Gene group: Thioesterase superfamily (THEM)
Species: Homo sapiens
Database: HGNC gene groups
Description: References: PMID:20846931.
Identifier: HGNC group 1832
Child terms with annotated genes: Acyl-CoA thioesterases (ACOT) (10)

Members (4):
THEM5 THEM4 THEM7P THEM6

Further genes annotated to more specific terms (10):
ACOT6, ACOT1, ACOT12, ACOT11, ACOT8, ACOT9, ACOT7, ACOT13, ACOT2, ACOT4
